Organism: Aspergillus nidulans FGSC A4
Source: Gene Ontology annotations
Aspect: molecular function
Evidence codes: IBA biological aspect of ancestor; IEA electronic annotation

Genes annotated directly (3):
- ANIA_06681 (splicing factor u2af large subunit): enables, IBA
- ANIA_09362 (zinc finger CCCH domain-containing RNA-binding protein): enables, IBA
- slu7 (mRNA splicing protein SLU7): enables, IBA; IEA

GO term: pre-mRNA 3'-splice site binding
Binding to a pre-mRNA 3' splice site sequence.
Identifier: GO:0030628
Synonyms: pre-mRNA 3' splice site binding
Parent terms: is a pre-mRNA binding
